Organism: Homo sapiens
Source: Comparative Toxicogenomics Database

Marker or mechanism genes (16):
- BDNF (brain derived neurotrophic factor): PMID 22344219, 22344221
- CDKAL1 (CDKAL1 threonylcarbamoyladenosine tRNA methylthiotransferase): PMID 22344219, 22344221
- FTO (FTO alpha-ketoglutarate dependent dioxygenase): PMID 22344219, 22344221
- GIPR (gastric inhibitory polypeptide receptor): PMID 22344221
- GNPDA2 (glucosamine-6-phosphate deaminase 2): PMID 22344219
- GP2 (glycoprotein 2): PMID 22344219
- HRC (histidine rich calcium binding protein): PMID 17030629
- KLF9 (KLF transcription factor 9): PMID 22344221
- MAP2K5 (mitogen-activated protein kinase kinase 5): PMID 22344219
- MC4R (melanocortin 4 receptor): PMID 22344219, 22344221
- PCSK1 (proprotein convertase subtilisin/kexin type 1): PMID 22344219
- POMC (proopiomelanocortin): PMID 1316127
- PTN (pleiotrophin): PMID 36566969
- SEC16B (SEC16 homolog B, endoplasmic reticulum export factor): PMID 22344219, 22344221
- TFAP2B (transcription factor AP-2 beta): PMID 22344219
- WRAP53 (WD repeat containing antisense to TP53): PMID 31243981

Disease: Body Weight
Identifier: MESH:D001835
